# PMC6208860-12035 2018 1036 MOESM1 ESM.docx-1-UP-regulated AD-genes

Organism: Homo sapiens
Source: Enrichr library Rummagene signatures
Set type: gene sets mined from supplementary tables of open-access papers
Resource: https://rummagene.com/

Labelled up (88):
AAMDC, AATF, ABCA1, ABCA7, ABCB7, ABHD4, ABL1, ABTB2, ACACB, ACAN, ACSF2, ACSL1, ACVR2B, ADORA2A, AGFG2, AGTRAP, AIFM3, AIM2, AJUBA, AK4, AK4P3, AKAP8L, AKR1C1, AKR1C2, AKR1C3,
AKR1C4, ANAPC16, ANG, ANKFY1, ANKRD35, ANTXR2, ANXA2, ANXA2P2, ANXA5, APPL2, AR, ARAP1, ARHGAP29, ARHGAP4, ARHGAP9, ARHGEF26, ARHGEF40, ARPC1B, ASXL1, ATF1, ATM, ATOH8, ATP11C, ATP1B3, AUP1,
B4GALT1, BAG3, BANP, BBX, BCL2, BCL2L1, BCL6, BCL6B, BHLHE41, BMPR1A, BNIPL, BOC, BRAT1, BRD4, BRWD3, BST2, C1QA, C1QTNF5, C3, C4A, C4B, C4B_2, C7, CACFD1, CADM1,
CARD6, CARS2, CASKIN2, CASP4, CASP5, CASP7, CC2D1A, CCDC9B, EMSY, JAML, MFRP, PAXX, SRARP

Study: PMC6208860
